Organism: Homo sapiens
Source: DISEASES (Jensen lab), knowledge channel; confidence from 1 to 5

Genes annotated directly: confidence 5, MedlinePlus (27):
- ABCC9 (ATP binding cassette subfamily C member 9)
- CCN6 (cellular communication network factor 6)
- CHST3 (carbohydrate sulfotransferase 3)
- COL11A1 (collagen type XI alpha 1 chain)
- COL11A2 (collagen type XI alpha 2 chain)
- COL2A1 (collagen type II alpha 1 chain)
- COL9A1 (collagen type IX alpha 1 chain)
- COL9A2 (collagen type IX alpha 2 chain)
- COL9A3 (collagen type IX alpha 3 chain)
- COMP (cartilage oligomeric matrix protein)
- FBN1 (fibrillin 1)
- FGFR1 (fibroblast growth factor receptor 1)
- FGFR3 (fibroblast growth factor receptor 3)
- FLNB (filamin B)
- MATN3 (matrilin 3)
- PCNT (pericentrin)
- POP1 (POP1 ribonuclease P/MRP subunit)
- RMRP (RNA component of mitochondrial RNA processing endoribonuclease)
- RUNX2 (RUNX family transcription factor 2)
- SFRP4 (secreted frizzled related protein 4)
- SHOX (SHOX homeobox)
- SLC26A2 (solute carrier family 26 member 2)
- SMARCAL1 (SNF2 related chromatin remodeling annealing helicase 1)
- SOX9 (SRY-box transcription factor 9)
- TRAPPC2 (trafficking protein particle complex subunit 2)
- TRIP11 (thyroid hormone receptor interactor 11)
- TRPV4 (transient receptor potential cation channel subfamily V member 4)

Genes annotated directly: confidence 5, MedlinePlus | confidence 4, UniProtKB-KW (18):
TMEM38B, COL1A1, COL1A2, CRTAP, PPIB, MBTPS2, P3H1, SPARC, SERPINF1, FKBP10, SP7, SERPINH1, CREB3L1, TENT5A, ANO5, IFITM5, BMP1, WNT1

Genes annotated directly: confidence 4, UniProtKB-KW (9):
CCDC134, KDELR2, LRP5, MESD, P4HB, PHLDB1, PLOD2, SEC24D, SPG7

Further genes annotated to more specific terms (45):
- ADAMTSL2 (ADAMTS like 2)
- AGPS (alkylglycerone phosphate synthase)
- ALX4 (ALX homeobox 4)
- ARSL (arylsulfatase L)
- CDKN1C (cyclin dependent kinase inhibitor 1C)
- CEP120 (centrosomal protein 120)
- COG4 (component of oligomeric golgi complex 4)
- CSPP1 (centrosome and spindle pole associated protein 1)
- DNAJC21 (DnaJ heat shock protein family (Hsp40) member C21)
- DYNC2H1 (dynein cytoplasmic 2 heavy chain 1)
- DYNC2I1 (dynein 2 intermediate chain 1)
- DYNC2I2 (dynein 2 intermediate chain 2)
- EBP (EBP cholestenol delta-isomerase)
- EFL1 (elongation factor like GTPase 1)
- EVC (EvC ciliary complex subunit 1)
- EVC2 (EvC ciliary complex subunit 2)
- EXT1 (exostosin glycosyltransferase 1)
- EXT2 (exostosin glycosyltransferase 2)
- FLNA (filamin A)
- GNAS (GNAS complex locus)
- GNPAT (glyceronephosphate O-acyltransferase)
- HSPG2 (heparan sulfate proteoglycan 2)
- IDH1 (isocitrate dehydrogenase (NADP(+)) 1)
- IDH2 (isocitrate dehydrogenase (NADP(+)) 2)
- IFT140 (intraflagellar transport 140)
- IFT172 (intraflagellar transport 172)
- IFT80 (intraflagellar transport 80)
- LBR (lamin B receptor)
- MAP3K7 (mitogen-activated protein kinase kinase kinase 7)
- PEX5 (peroxisomal biogenesis factor 5)
- PEX7 (peroxisomal biogenesis factor 7)
- PHF21A (PHD finger protein 21A)
- RAD21 (RAD21 cohesin complex component)
- SBDS (SBDS ribosome maturation factor)
- SH3BP2 (SH3 domain binding protein 2)
- SRP54 (signal recognition particle 54)
- TAB2 (TGF-beta activated kinase 1 (MAP3K7) binding protein 2)
- TBXAS1 (thromboxane A synthase 1)
- TGFB1 (transforming growth factor beta 1)
- TREM2 (triggering receptor expressed on myeloid cells 2)
- TRPS1 (transcriptional repressor GATA binding 1)
- TTC21B (tetratricopeptide repeat domain 21B)
- TYROBP (transmembrane immune signaling adaptor TYROBP)
- WDR19 (WD repeat domain 19)
- WDR35 (WD repeat domain 35)

Term: osteochondrodysplasia
A bone development disease that results in defective development of cartilage or bone.
Identifier: DOID:2256
Synonyms: cartilage development disorder; chondrodystrophic myotonia; chondrodystrophy; congenital anomaly of cartilage; late onset spondyloepiphyseal dysplasia; late spondyloepiphyseal dysplasia
Parent terms: is a bone development disease; is a cartilage disease
Child terms with annotated genes: campomelic dysplasia (1); asphyxiating thoracic dystrophy (11); Boomerang dysplasia (1); IMAGe syndrome (1); Maffucci syndrome (2); fibrochondrogenesis (2); hypertrichotic osteochondrodysplasia Cantu type (1); Leri-Weill dyschondrosteosis (1); metaphyseal dysplasia (5); otospondylomegaepiphyseal dysplasia, autosomal recessive (1); spondyloepimetaphyseal dysplasia (4); hypochondroplasia (1); achondrogenesis (3); Kniest dysplasia (1); pseudoachondroplasia (1); progressive pseudorheumatoid arthropathy of childhood (1); Schwartz-Jampel syndrome 1 (1); acromicric dysplasia (2); osteoglophonic dysplasia (1); Greenberg dysplasia (1); Saul-Wilson syndrome (1); otopalatodigital syndrome spectrum disorder (3); terminal osseous dysplasia (1); spondyloperipheral dysplasia (1); Ghosal hematodiaphyseal syndrome (1); spondyloepiphyseal dysplasia (3); osteogenesis imperfecta (27); Ellis-Van Creveld syndrome (2); multiple epiphyseal dysplasia (6); thanatophoric dysplasia (2); cleidocranial dysplasia (1); diastrophic dysplasia (1); cartilage-hair hypoplasia (1); chondrodysplasia punctata (6); Caffey disease (1); Weissenbacher-Zweymuller syndrome (1); achondroplasia (3); Ollier disease (2); Camurati-Engelmann disease (1); Microcephalic Osteodysplastic Primordial Dwarfism (1); Larsen Syndromes (1); Osteochondroma (4); Trichorhinophalangeal Syndrome (3); Fibrous Dysplasia of Bone (2); Polycystic Lipomembranous Osteodysplasia with Sclerosing Leukoencephaly (2)
